iron metabolism disease
Danio rerio, Alliance of Genome Resources disease annotations

Disorders in the processing of iron in the body: its absorption, transport, storage, and utilization. (From Mosby's Medical, Nursing, & Allied Health Dictionary, 4th ed)

Identifier: DOID:2351
Synonyms: disorder of iron metabolism; iron disorder; iron metabolism disorder; iron metabolism disorders
Parent terms: is a mineral metabolism disease
Child terms with annotated genes: aceruloplasminemia (1); neurodegeneration with brain iron accumulation (28); iron deficiency anemia (39); Hyperferritinemia (2); Iron Overload (26)
Evidence codes: IEA electronic annotation

Associated genes (29):
- atp2a2a (ATPase sarcoplasmic/endoplasmic reticulum Ca2+ transporting 2a): implicated via orthology, IEA based on Atp2a2 (Rno)
- bmp6 (bone morphogenetic protein 6): implicated via orthology, IEA based on BMP6 (Hsa)
- fth1a (ferritin heavy chain 1a): implicated via orthology, IEA based on FTH1 (Hsa)
- fth1b (ferritin heavy chain 1b): implicated via orthology, IEA based on FTH1 (Hsa)
- fxn (frataxin): implicated via orthology, IEA based on YFH1 (Sce)
- ggt1a (gamma-glutamyltransferase 1a): marker via orthology, IEA based on Ggt1 (Rno)
- gpx1a (glutathione peroxidase 1a): implicated via orthology, IEA based on GPX1 (Hsa)
- gpx1b (glutathione peroxidase 1b): implicated via orthology, IEA based on GPX1 (Hsa)
- gstm.1 (glutathione S-transferase mu, tandem duplicate 1): implicated via orthology, IEA based on GSTM1 (Hsa)
- gstm.2 (glutathione S-transferase mu tandem duplicate 2): implicated via orthology, IEA based on GSTM1 (Hsa)
- gstt1a (glutathione S-transferase theta 1a): implicated via orthology, IEA based on GSTT1 (Hsa)
- gstt1b (glutathione S-transferase theta 1b): implicated via orthology, IEA based on GSTT1 (Hsa)
- hamp (hepcidin antimicrobial peptide): implicated via orthology, IEA based on HAMP (Hsa) | marker via orthology, IEA based on Hamp (Rno)
- maptb (microtubule-associated protein tau b): implicated via orthology, IEA based on Mapt (Rno)
- mhc1uba (major histocompatibility complex class I UBA): implicated via orthology, IEA based on HFE (Hsa)
- mhc1uma (major histocompatibility complex class I UMA): implicated via orthology, IEA based on HFE (Hsa)
- mhc1zba (major histocompatibility complex class I ZBA): implicated via orthology, IEA based on HFE (Hsa)
- mhc1zca (major histocompatibility complex class I ZCA): implicated via orthology, IEA based on HFE (Hsa)
- mhc1zda (major histocompatibility complex class I ZDA): implicated via orthology, IEA based on HFE (Hsa)
- mhc1zea (major histocompatibility complex class I ZEA): implicated via orthology, IEA based on HFE (Hsa)
- mhc1zfa (major histocompatibility complex class I ZFA): implicated via orthology, IEA based on HFE (Hsa)
- mhc1zja (major histocompatibility complex class I ZJA): implicated via orthology, IEA based on HFE (Hsa)
- si:ch73-236c18.3 (si:ch73-236c18.3): marker via orthology, IEA based on Ggt1 (Rno)
- si:ch73-59p9.2 (si:ch73-59p9.2): marker via orthology, IEA based on Ggt1 (Rno)
- si:dkey-222h21.12 (si:dkey-222h21.12): marker via orthology, IEA based on Ggt1 (Rno)
- slc11a2 (solute carrier family 11 member 2): implicated via orthology, IEA based on SLC11A2 (Hsa)
- stab1 (stabilin 1): implicated via orthology, IEA based on STAB1 (Hsa)
- zgc:172145 (zgc:172145): implicated via orthology, IEA based on FTL (Hsa)
- zgc:173594 (zgc:173594): implicated via orthology, IEA based on FTL (Hsa)

Further genes annotated to more specific terms (63):
- alad (aminolevulinate dehydratase)
- alas2 (5'-aminolevulinate synthase 2)
- apcs (amyloid P component, serum)
- appa (amyloid beta precursor protein a)
- appb (amyloid beta precursor protein b)
- atp7a (ATPase copper transporting alpha)
- b2m (beta-2-microglobulin)
- bcs1l (BCS1 ubiquinol-cytochrome c reductase complex chaperone)
- bmp2a (bone morphogenetic protein 2a)
- bmp2b (bone morphogenetic protein 2b)
- c1qa (complement C1q A chain)
- coasy (Coenzyme A synthase)
- cp (ceruloplasmin)
- crata (carnitine O-acetyltransferase a)
- cratb (carnitine O-acetyltransferase b)
- crp3 (C-reactive protein 3)
- crp4 (C-reactive protein 4)
- crp6 (C-reactive protein 6)
- crp7 (C-reactive protein 7)
- dcakd (dephospho-CoA kinase domain containing)
- gsr (glutathione-disulfide reductase)
- hjv (hemojuvelin BMP co-receptor)
- hmox1a (heme oxygenase 1a)
- hmox1b (heme oxygenase 1b)
- hp (haptoglobin)
- il6 (interleukin 6 (interferon, beta 2))
- itga2.2 (integrin subunit alpha 2, tandem duplicate 2)
- itga2.3 (integrin, alpha 2 (CD49B, alpha 2 subunit of VLA-2 receptor), tandem duplicate 3)
- kat5a (lysine acetyltransferase 5a)
- kat5b (lysine acetyltransferase 5b)
- mb (myoglobin)
- ndufab1a (NADH:ubiquinone oxidoreductase subunit AB1a)
- ndufab1b (NADH:ubiquinone oxidoreductase subunit AB1b)
- pank1a (pantothenate kinase 1a)
- pank1b (pantothenate kinase 1b)
- pank2 (pantothenate kinase 2)
- pank4 (pantothenate kinase 4 (inactive))
- pla2g6 (phospholipase A2, group VI (cytosolic, calcium-independent))
- pon1 (paraoxonase 1)
- ppcdc (phosphopantothenoylcysteine decarboxylase)
- reps1 (RALBP1 associated Eps domain containing 1)
- si:ch211-260e23.7 (si:ch211-260e23.7)
- si:ch211-260e23.8 (si:ch211-260e23.8)
- slc40a1 (solute carrier family 40 member 1)
- slc4a1a (solute carrier family 4 member 1a (Diego blood group))
- slc4a1b (solute carrier family 4 member 1b (Diego blood group))
- sncb (synuclein, beta)
- sncga (synuclein, gamma a)
- sncgb (synuclein, gamma b (breast cancer-specific protein 1))
- tfa (transferrin-a)
- tfr1a (transferrin receptor 1a)
- tfr1b (transferrin receptor 1b)
- tfr2 (transferrin receptor 2)
- tnfa (tumor necrosis factor a (TNF superfamily, member 2))
- tnfb (tumor necrosis factor b (TNF superfamily, member 2))
- wdr45 (WD repeat domain 45)
- wipi1 (WD repeat domain, phosphoinositide interacting 1)
- wipi2 (WD repeat domain, phosphoinositide interacting 2)
- zgc:101715 (zgc:101715)
- zgc:112052 (zgc:112052)
- zgc:154046 (zgc:154046)
- zgc:194981 (zgc:194981)
- zmp:0000001138 (zmp:0000001138)
